hereditary sensory and autonomic neuropathy type 5
Mus musculus, Alliance of Genome Resources disease annotations

A hereditary sensory and autonomic neuropathy characterized by impaired pain and thermal perception in the extremities and selective reduction in small myelinated fibers that has material basis in homozygous mutation in the NGF gene on chromosome 1p13.

Identifier: DOID:0070145
Synonyms: congenital sensory neuropathy with selective loss of small myelinated fibers; hereditary sensory and autonomic neuropathy, type V; hereditary sensory autonomic neuropathy, type 5; HSAN 5; HSAN5; HSAN Type V
Parent terms: is a hereditary sensory and autonomic neuropathy; is a autosomal recessive disease; is a Congenital Pain Insensitivity
Evidence codes: IEA electronic annotation

Associated genes (1):
- Ngf (nerve growth factor): implicated via orthology, IEA based on NGF (Hsa)
